Organism: Homo sapiens
Source: miEAA, miRPathDB GO Biological process mature

microRNAs (131):
hsa-miR-301b-3p, hsa-miR-155-5p, hsa-miR-181b-5p, hsa-miR-181a-5p, hsa-miR-101-3p, hsa-miR-19a-3p, hsa-miR-92a-1-5p, hsa-miR-1469, hsa-miR-200c-3p, hsa-miR-16-5p, hsa-miR-126-3p, hsa-miR-184, hsa-miR-449a, hsa-miR-18a-5p, hsa-miR-133b, hsa-miR-143-3p, hsa-miR-106a-5p, hsa-miR-127-3p, hsa-miR-4750-3p, hsa-miR-744-5p, hsa-miR-296-3p, hsa-miR-4305, hsa-miR-15b-5p, hsa-miR-152-3p, hsa-miR-183-5p,
hsa-miR-223-3p, hsa-miR-139-5p, hsa-miR-214-3p, hsa-miR-210-3p, hsa-miR-128-3p, hsa-miR-212-3p, hsa-miR-103a-3p, hsa-miR-27a-3p, hsa-miR-125b-5p, hsa-miR-182-5p, hsa-miR-196b-3p, hsa-miR-203a-3p, hsa-miR-3659, hsa-miR-1471, hsa-miR-22-3p, hsa-miR-31-5p, hsa-let-7c-3p, hsa-miR-125b-1-3p, hsa-miR-29b-3p, hsa-miR-451a, hsa-miR-3191-5p, hsa-miR-199a-3p, hsa-miR-135a-5p, hsa-miR-140-5p, hsa-miR-422a,
hsa-miR-17-5p, hsa-miR-92a-2-5p, hsa-miR-663a, hsa-miR-448, hsa-miR-146a-5p, hsa-miR-199a-5p, hsa-miR-185-5p, hsa-miR-153-3p, hsa-miR-130a-3p, hsa-miR-23a-3p, hsa-miR-20b-5p, hsa-miR-106b-5p, hsa-miR-96-5p, hsa-miR-497-5p, hsa-miR-21-5p, hsa-miR-107, hsa-miR-624-3p, hsa-miR-302a-5p, hsa-miR-205-5p, hsa-miR-26a-5p, hsa-miR-6805-5p, hsa-miR-15a-5p, hsa-miR-6838-5p, hsa-miR-29a-3p, hsa-miR-6826-5p,
hsa-miR-203a-5p, hsa-miR-193a-3p, hsa-miR-518c-3p, hsa-miR-92a-3p, hsa-miR-34c-5p, hsa-miR-1-3p, hsa-let-7g-3p, hsa-miR-24-3p, hsa-miR-4278, hsa-miR-9-5p, hsa-miR-27b-3p, hsa-miR-200b-3p, hsa-miR-195-5p, hsa-miR-193b-3p, hsa-let-7c-5p, hsa-miR-582-5p, hsa-miR-429, hsa-miR-93-5p, hsa-miR-495-3p, hsa-miR-98-5p, hsa-miR-6732-5p, hsa-miR-34a-3p, hsa-miR-33a-5p, hsa-miR-218-5p, hsa-miR-9-3p,
hsa-miR-19b-3p, hsa-miR-26b-5p, hsa-miR-148b-5p, hsa-miR-125a-5p, hsa-miR-130b-3p, hsa-miR-376c-3p, hsa-miR-141-3p, hsa-miR-181c-5p, hsa-miR-378a-3p, hsa-miR-34a-5p, hsa-miR-138-5p, hsa-miR-29c-3p, hsa-miR-30a-5p, hsa-miR-128-1-5p, hsa-miR-30c-5p, hsa-miR-224-5p, hsa-miR-30a-3p, hsa-miR-6740-5p, hsa-miR-124-3p, hsa-miR-503-5p, hsa-miR-148a-3p, hsa-miR-491-5p, hsa-miR-20a-5p, hsa-miR-1181, hsa-miR-221-3p,
hsa-miR-424-5p, hsa-miR-133a-3p, hsa-miR-145-5p, hsa-miR-206, hsa-miR-935, hsa-miR-200a-3p

microRNA set: cell death
